Organism: Homo sapiens
Source: DSigDB
Evidence: ChEMBL activity

Targets (2):
- HSP90AA1 (heat shock protein 90 alpha family class A member 1): IC50 2197.6 nM
- HSP90AB1 (heat shock protein 90 alpha family class B member 1): IC50 2197.6 nM

Compound: Zearalanone
